regulation of neuroblast proliferation
Sus scrofa, Gene Ontology annotations

Any process that modulates the frequency, rate or extent of neuroblast proliferation.

Identifier: GO:1902692
Parent terms: is a regulation of neural precursor cell proliferation
Regulates: regulates neuroblast proliferation
Child terms with annotated genes: positive regulation of neuroblast proliferation (7); negative regulation of neuroblast proliferation (1)
Aspect: biological process
Evidence codes: IBA biological aspect of ancestor; IEA electronic annotation

Genes annotated directly (3):
- LRRK2 (leucine rich repeat kinase 2): involved in, IEA
- SIX3 (SIX homeobox 3): involved in, IEA
- TAFA1 (TAFA chemokine like family member 1): involved in, IBA; IEA

Further genes annotated to more specific terms (8):
CTNNB1, DCT, DISC1, FZD3, KDM1A, PTN, SMARCD3, SOX10
